# developmental and epileptic encephalopathy 104

Organism: Saccharomyces cerevisiae S288C
Source: Alliance of Genome Resources disease annotations
Evidence codes: IEA electronic annotation

A developmental and epileptic encephalopathy characterized by developmental delay in the first few months of life and drug-resistant focal and generalized tonic-clonic seizures that has material basis in heterozygous mutation in the ATP6V0A1 on chromosome 17q21.

Associated genes (2):
- STV1 (H(+)-transporting V0 sector ATPase subunit a): implicated via orthology, IEA based on ATP6V0A1 (Hsa)
- VPH1 (H(+)-transporting V0 sector ATPase subunit a): implicated via orthology, IEA based on ATP6V0A1 (Hsa)

Identifier: DOID:0070390
Synonyms: DEE104; early infantile epileptic encephalopathy 104
Parent terms: is a autosomal dominant disease; is a developmental and epileptic encephalopathy
